Organism: Xenopus laevis
Source: Alliance of Genome Resources disease annotations
Evidence codes: IEA electronic annotation

Associated genes (4):
- mapt.S (microtubule associated protein tau S homeolog): implicated via orthology, IEA based on MAPT (Hsa)
- mapt.L (microtubule associated protein tau L homeolog): implicated via orthology, IEA based on MAPT (Hsa)
- psen1.L (presenilin 1 L homeolog): implicated via orthology, IEA based on PSEN1 (Hsa)
- psen1.S (presenilin 1 S homeolog): implicated via orthology, IEA based on PSEN1 (Hsa)

Disease: frontotemporal dementia 1
A frontotemporal dementia that has material basis in heterozygous mutation in the MAPT gene, which encodes microtubule-associated protein tau, on chromosome 17q21.
Identifier: DOID:0051060
Synonyms: FTD1
Parent terms: is a frontotemporal dementia
